# Hypoxia-inducible factor (HIF)

Organism: Drosophila melanogaster
Source: FlyBase gene groups

Members (2):
- sima (similar)
- tgo (tango)

Identifier: FBgg0000902
